Set: Aminoaciduria
Species: Homo sapiens
Database: Harmonizome dataset DisGeNET Gene-Disease Associations
Description: An increased concentration of an amino acid in the urine. (Human Phenotype Ontology, HP_0003355)
Link: https://www.disgenet.org/browser/0/1/0/C0238621
Set type: disease
Association: gene-disease associations curated from genetic association studies
Measurement: genetic association by data aggregation from genome-wide association and other genetic association studies

Genes (65):
ABCB6, ASL, ATP7B, BCS1L, CASR, CLCN5, CLTRN, COA8, COX10, COX14, COX20, COX6B1, COX8A, CPS1, CTNS, DDB2, EHHADH, ERCC2, ERCC3, ERCC4, ERCC5, FASTKD2, FH, FTCD, GALE,
GALT, GCLC, GLYCTK, GPT, GRHPR, HGD, HIBCH, HNF1A, HNF4A, KMT2B, KYNU, LMNA, LYZ, MARS1, NAGA, NEU1, OAT, OCRL, OTC, PET100, PEX1, PEX5, PTH, RRM2B, SCO1,
SLC19A2, SLC1A1, SLC35A1, SLC5A2, SLC6A19, SLC7A7, SPINK5, SUCLA2, TACO1, TK2, TP53, UMPS, XPA, XPC, ZMPSTE24
